# Formation of neuronal progenitor and neuronal BAF (npBAF and nBAF)

Organism: Rattus norvegicus
Source: Reactome, Enrichment Map gene sets
Note: members projected from human orthologs

Genes (19):
- Actb (actin, beta)
- Actl6a (actin-like 6A)
- Arid1a (AT-rich interaction domain 1A)
- Arid1b (AT-rich interaction domain 1B)
- Bcl11a (BCL11 transcription factor A)
- Bcl11b (BCL11 transcription factor B)
- Bcl7a (BAF chromatin remodeling complex subunit BCL7A)
- Bcl7b (BAF chromatin remodeling complex subunit BCL7B)
- Phf10 (PHD finger protein 10)
- Smarca2 (SWI/SNF related BAF chromatin remodeling complex subunit ATPase 2)
- Smarca4 (SWI/SNF related BAF chromatin remodeling complex subunit ATPase 4)
- Smarcb1 (SWI/SNF related BAF chromatin remodeling complex subunit B1)
- Smarcc1 (SWI/SNF related BAF chromatin remodeling complex subunit C1)
- Smarcc2 (SWI/SNF related BAF chromatin remodeling complex subunit C2)
- Smarcd1 (SWI/SNF related BAF chromatin remodeling complex subunit D1)
- Smarcd2 (SWI/SNF related BAF chromatin remodeling complex subunit D2)
- Smarcd3 (SWI/SNF related BAF chromatin remodeling complex subunit D3)
- Smarce1 (SWI/SNF related BAF chromatin remodeling complex subunit E1)
- Ss18 (SS18 subunit of BAF chromatin remodeling complex)

Identifier: R-RNO-9934037.1
